Organism: Candida albicans SC5314
Source: Gene Ontology annotations
Aspect: molecular function
Evidence codes: ISS sequence or structural similarity

Genes annotated directly (2):
- JEN1 (Jen1p): enables, ISS PMID:19055746
- JEN2 (Jen2p): enables, ISS PMID:19055746

GO term: sialate:monoatomic cation symporter activity
Enables the transfer of a solute or solutes from one side of a membrane to the other according to the reaction: sialate(out) + cation(out) = sialate(in) + cation(in).
Identifier: GO:0015306
Synonyms: cation/sialate symporter activity; cation:sialate symporter activity; sialate/cation symporter activity
Parent terms: is a sialic acid transmembrane transporter activity; is a solute:monoatomic cation symporter activity; is a carboxylic acid transmembrane transporter activity
